nicotinamide nucleotide metabolic process (GO:0046496)
Caenorhabditis elegans, WormEnrichr library GO Biological Process 2018

Set type: genes annotated to a Gene Ontology biological process

Genes (16):
hxk-3 pgk-1 hxk-2 pyk-1 gpd-2 kmo-1 kmo-2 tpi-1 gpi-1 hxk-1 gspd-1 gpd-3 gpd-4 gpd-1 pyk-2 aldo-1
